cell-cell fusion
Candidozyma auris, Gene Ontology annotations

A cellular process in which two or more cells combine together, their plasma membrane fusing, producing a single cell. In some cases, nuclei fuse, producing a polyploid cell, while in other cases, nuclei remain separate, producing a syncytium.

Identifier: GO:0140253
Synonyms: cell cell fusion; plasma membrane fusion
Parent terms: is a cellular process
Child terms with annotated genes: cytogamy (6)
Aspect: biological process
Evidence codes: IEA electronic annotation

Genes annotated directly (1):
- B9J08_001082: acts upstream of or within, IEA

Further genes annotated to more specific terms (5):
- B9J08_000067
- B9J08_000492
- B9J08_000587
- B9J08_002203
- B9J08_004241
